Gene set: USF2_CH12.LX_mm9_1 (part 1 of 2)
Species: Mus musculus (genes given as human orthologs)
Database: Harmonizome dataset ENCODE Transcription Factor Binding Site Profiles
Set type: transcription factor binding site profile
Association: gene-transcription factor binding site profile associations by binding of transcription factor near transcription start site of gene in cell line
Measurement: transcription factor DNA-binding by ChIP-seq

Genes (3233):
AARS1, AASDHPPT, AATF, ABCA1, ABCA12, ABCA2, ABCA8, ABCB6, ABCB8, ABCC10, ABCF1, ABHD10, ABHD11, ABHD14A, ABHD14B, ABHD16A, ABHD17B, ABHD5, ABHD6, ABI3, ABRACL, ACAA1, ACAA2, ACAP2, ACAP3,
ACAT1, ACBD4, ACD, ACE, ACKR2, ACOX1, ACOX3, ACSF2, ACSL3, ACTA2, ACTB, ACTG1, ACTMAP, ACTR6, ACY1, ADAM10, ADAM3A, ADAMTS6, ADAP1, ADAR, ADCK1, ADGRE5, ADI1, ADISSP, ADK,
ADNP, ADNP2, ADPRS, ADRM1, ADSL, ADSS2, AFAP1, AFF4, AFG1L, AFG2A, AFMID, AGAP3, AGFG2, AGO3, AGT, AGTRAP, AHCYL2, AHI1, AHR, AHSA1, AIF1, AIMP2, AIP, AJM1, AK8,
AKAP1, AKAP10, AKAP11, AKAP19, AKAP8, AKIP1, AKR1B1, AKR7A2, AKT1S1, ALCAM, ALDH2, ALDH3A2, ALDH6A1, ALDOA, ALG1, ALG8, ALKBH7, ALYREF, AMDHD2, AMMECR1L, AMN1, AMPD2, ANAPC11, ANAPC13, ANAPC5,
ANAPC7, ANG, ANGPTL4, ANGPTL6, ANKHD1, ANKLE1, ANKRD10, ANKRD11, ANKRD12, ANKRD13A, ANKRD13B, ANKRD16, ANKRD28, ANKRD39, ANKRD55, ANLN, ANO10, ANP32B, ANTKMT, ANXA6, AP1AR, AP1G1, AP1S2, AP2M1, AP3D1,
AP3M1, AP4M1, AP5Z1, APBA3, APEX1, APLP2, APOBR, APOE, APOLD1, ARAP1, ARF1, ARFGEF2, ARGLU1, ARHGAP1, ARHGAP12, ARHGAP15, ARHGAP25, ARHGAP26, ARHGAP35, ARHGAP45, ARHGDIA, ARHGEF4, ARHGEF7, ARID1A, ARID2,
ARIH1, ARL15, ARL2, ARL3, ARL4C, ARL5A, ARL5B, ARL5C, ARL8B, ARMC9, ARMCX2, ARMCX3, ARMCX4, ARMCX6, ARPC5, ARRDC3, ARSA, ART1, ART5, ARV1, ASB16, ASCL4, ASPA, ASPM, ASPSCR1,
ASS1, ASTL, ASXL1, ASXL2, ATAT1, ATCAY, ATF1, ATF2, ATF4, ATF6B, ATF7, ATG10, ATG101, ATG14, ATG2B, ATG3, ATG4D, ATG5, ATIC, ATL2, ATM, ATMIN, ATOH8, ATOSA, ATOSB,
ATP13A3, ATP2B1, ATP2C2, ATP5F1A, ATP5IF1, ATP5MC1, ATP5PB, ATP6AP2, ATP6V0A2, ATP6V0B, ATP6V0C, ATP6V0D1, ATP6V0E1, ATP6V1A, ATP6V1B2, ATP6V1C1, ATP6V1D, ATP6V1E1, ATP6V1E2, ATP6V1F, ATP6V1G1, ATP6V1G2, ATP6V1H, ATP7A, ATP8A1,
ATPAF1, ATPAF2, ATRAID, ATXN10, ATXN3, AUH, AUP1, AVL9, AVPI1, B3GALT4, B3GALT6, B3GAT3, B3GNT4, B3GNT9, B9D1, BABAM2, BACH1, BAHD1, BANF1, BANP, BATF, BAX, BAZ1B, BAZ2B, BBC3,
BBLN, BBS7, BCAS2, BCAS3, BCAT2, BCCIP, BCKDHA, BCL2, BCL2A1, BCL2L11, BCL6, BCL7B, BCL7C, BCOR, BDH1, BEND3, BHLHE40, BHLHE41, BICDL2, BID, BIRC3, BIRC6, BLM, BLNK, BLOC1S1,
BLOC1S3, BLOC1S6, BMI1, BMP2K, BMP8A, BNIP1, BNIP3L, BOLA1, BPNT1, BPNT2, BPTF, BRAT1, BRCA1, BRD1, BRD2, BRF2, BRI3BP, BRINP2, BSG, BST2, BTBD10, BTBD7, BTBD8, BTBD9, BTC,
BTF3L4, BTLA, BUD13, BYSL, C10orf71, C10orf88, C11orf71, C11orf91, C12orf43, C15orf40, C16orf46, C16orf86, C19orf44, C19orf47, C19orf53, C1orf174, C1orf185, C1orf216, C1orf35, C1orf74, C1QBP, C1QTNF6, C1RL, C2orf42, C2orf76,
C2orf81, C3AR1, C3orf38, C4orf17, C4orf46, C5orf34, C6orf47, C6orf89, C8orf76, C8orf82, C9orf72, C9orf85, CA12, CA14, CABP1, CACNA1F, CACNB1, CACTIN, CACUL1, CADM4, CALCRL, CALHM2, CALML3, CALR, CALR3,
CALU, CAMK2D, CAMK2N2, CAMKK1, CAMKMT, CAMTA1, CAND1, CANX, CAPN10, CAPN7, CARD14, CASKIN2, CATSPERD, CBARP, CBR4, CBX5, CBX6, CC2D1B, CCAR1, CCDC126, CCDC167, CCDC191, CCDC22, CCDC43, CCDC61,
CCDC85B, CCDC86, CCDC88B, CCDC9, CCDC91, CCL22, CCM2, CCND2, CCNE2, CCNG2, CCNH, CCNK, CCNT1, CCNYL1, CCR10, CCR5, CCR6, CCSAP, CCT3, CCT6B, CD164, CD180, CD1D, CD2, CD22,
CD24, CD40, CD52, CD68, CD69, CD70, CD74, CD79B, CD9, CDAN1, CDC20, CDC25A, CDC34, CDC5L, CDCA2, CDH6, CDHR5, CDIP1, CDK11B, CDK14, CDK17, CDK20, CDK4, CDK5R1, CDK5RAP3,
CDK7, CDK8, CDKAL1, CDKL3, CDKN2AIP, CDNF, CDT1, CDV3, CEACAM1, CELF1, CENPC, CENPM, CENPP, CENPS, CENPU, CEP120, CEP162, CEP164, CEP192, CEP295, CEP41, CEP57, CEP57L1, CEP63, CEP95,
CEP97, CERCAM, CERK, CERS5, CES4A, CETN3, CFAP20, CFAP299, CFAP418, CFAP52, CFAP57, CFAP58, CFAP74, CFDP1, CFI, CFL1, CFL2, CFLAR, CGN, CHAF1A, CHAF1B, CHCHD1, CHCHD3, CHCHD4, CHEK2,
CHIC2, CHID1, CHIT1, CHLSN, CHM, CHMP2A, CHMP3, CHMP4B, CHP1, CHPF2, CHPT1, CHRNB1, CHST12, CHST14, CHTF8, CIAO1, CIB1, CILK1, CINP, CIPC, CIRSR, CISD2, CISD3, CKAP4, CLASRP,
CLCC1, CLCN2, CLCN4, CLCN6, CLCN7, CLHC1, CLIC1, CLINT1, CLK2, CLK4, CLMB, CLN3, CLN5, CLNS1A, CLPP, CLTA, CLTC, CLUH, CMC1, CMIP, CNBD2, CNDP2, CNKSR3, CNMD, CNNM2,
CNOT1, CNOT10, CNOT4, CNPPD1, CNPY2, CNPY3, CNTD1, CNTNAP1, COA3, COA7, COBLL1, COG5, COL24A1, COLGALT1, COMMD10, COMMD3, COMMD4, COMMD8, COMMD9, COMTD1, COPA, COPRS, COPS7A, COPZ1, COQ10B,
COQ4, COQ7, COQ8A, COQ8B, CORO7, COTL1, COX17, COX4I1, COX5A, COX6B1, COXFA4L3, CPEB2, CPEB4, CPT1A, CRAMP1, CRB1, CREB1, CREB3, CREBRF, CRELD1, CRLF2, CRLS1, CRTC2, CRTC3, CRY1,
CRY2, CRYBG2, CRYGS, CRYL1, CRYZL1, CS, CSDC2, CSDE1, CSF1, CSF2RBP1, CSNK1G2, CSTB, CSTF2T, CTBS, CTDNEP1, CTDP1, CTDSP1, CTH, CTNNA3, CTNS, CTSA, CTSB, CTSD, CTSH, CTSS,
CUL2, CUL3, CUL5, CUTA, CUX1, CWC25, CXCL9, CXXC1, CYB561D2, CYB5D1, CYBA, CYP27A1, CYRIB, CYTH3, CYTH4, CYTIP, DAB2IP, DACT2, DACT3, DALRD3, DANCR, DAPK3, DAXX, DAZAP1, DAZAP2,
DBF4, DBI, DBP, DCAF10, DCAF11, DCAF13, DCAF7, DCLK2, DCPH1, DCPS, DCTN2, DCTN4, DCUN1D1, DCUN1D2, DCUN1D4, DCXR, DDIAS, DDIT3, DDT, DDX11, DDX19B, DDX20, DDX39A, DDX39B, DDX3X,
DDX5, DDX50, DDX55, DDX59, DECR2, DEDD, DEDD2, DEGS1, DENND3, DENND4B, DENND6A, DEPDC1, DEPDC1B, DEPDC5, DEPDC7, DERA, DERL1, DERL2, DERL3, DESI2, DGAT1, DGUOK, DHPS, DHRS11, DHRS4,
DHX29, DHX33, DHX35, DHX40, DHX9, DIABLO, DIAPH1, DIDO1, DIP2B, DIS3L2, DLEU2, DLG1, DMAC2, DNAAF1, DNAAF10, DNAAF19, DNAI2, DNAJA2, DNAJA3, DNAJB1, DNAJB11, DNAJB14, DNAJB6, DNAJB9, DNAJC13,
DNAJC16, DNAJC27, DNAJC8, DNALI1, DNASE1L3, DNASE2, DNM1, DNPEP, DNPH1, DNTTIP2, DOCK4, DOCK9, DOHH, DOK3, DOLK, DPAGT1, DPH1, DPH2, DPH3, DPM2, DPM3, DPP7, DRC3, DRG2, DSN1,
DTD1, DTNBP1, DTX3, DTX3L, DTYMK, DUS3L, DUS4L, DUSP1, DUSP12, DUSP2, DUSP3, DUSP5, DUSP6, DUSP7, DUSP8, DVL2, DYM, DYNC1H1, DYNC1LI1, DYNC1LI2, DYNC2I2, DYNLRB1, DYNLT5, DYRK1A, DYRK1B,
E2F1, EAF2, EARS2, EBI3, EBNA1BP2, ECHDC3, ECHS1, ECI1, EDEM3, EEA1, EEF1AKMT3, EEF2, EEF2K, EEIG2, EFNA5, EFTUD2, EGLN2, EGR2, EHBP1L1, EHD3, EHD4, EHMT2, EIF1, EIF1AD, EIF1B,
EIF2A, EIF2S1, EIF3A, EIF3B, EIF3D, EIF3F, EIF3K, EIF4A1, EIF4A3, EIF4B, EIF4E, EIF4G1, EIF4G3, EIF5A, EIF5B, ELAC1, ELAC2, ELF3, ELK1, ELL, ELMOD3, ELOVL5, ELP1, ELP5, EMC8,
EME1, EME2, EML4, EMP3, EMSY, ENDOV, ENKD1, ENO2, ENO3, ENOPH1, ENOX2, ENSA, ENTPD3, ENTPD4, ENTPD6, EP300, EPB41, EPG5, EPHX1, EPN1, EPN2, EPPIN, EPX, ERAL1, ERAP1,
ERCC1, ERCC6, ERCC6L, ERCC8, ERGIC1, ERI1, ERLIN1, ERO1B, ERP44, ESPL1, ESR2, ESYT2, ETF1, ETFDH, ETS2, ETV1, EXD1, EXO5, EXOC1, EXOSC1, EXOSC2, EXOSC3, EXOSC5, EXOSC8, EXTL2,
EYA3, EZR, FAABTP, FABP5, FADD, FADS1, FAF1, FAF2, FAHD1, FAHD2A, FAM117A, FAM120C, FAM131A, FAM131B, FAM13B, FAM167A, FAM167B, FAM168B, FAM171B, FAM174C, FAM193A, FAM241B, FAM50A, FAM53A, FAM76A,
FAM76B, FAM89B, FAM8A1, FAM91A1, FANCA, FANCB, FARP2, FARSB, FAS, FASN, FASTKD2, FASTKD3, FBF1, FBH1, FBL, FBLIM1, FBXL2, FBXL3, FBXL5, FBXO10, FBXO25, FBXO32, FBXO33, FBXO5, FBXO7,
FBXO9, FBXW4, FCHO2, FCRL1, FDX2, FEM1A, FEN1, FERRY3, FGD3, FGD6, FGL2, FHIP2A, FICD, FIG4, FKBP11, FKBP1A, FKBP2, FKBP5, FLCN, FLII, FLNA, FLOT1, FLT3, FLVCR1, FLVCR2,
FMR1, FN3K, FNBP4, FNDC9, FNIP1, FOXA3, FOXJ3, FOXK2, FOXM1, FOXN2, FOXO3, FOXP4, FOXRED2, FRYL, FSAF1, FSHR, FUBP3, FUCA2, FUNDC2, G6PC3, GAA, GABARAP, GABARAPL2, GABPB2, GADD45G,
GALK1, GALNS, GALNT4, GALT, GANAB, GAPDH, GAPT, GART, GAS2L3, GATB, GATM, GBA1, GBP6, GCAT, GCC2, GCN1, GCSH, GDF15, GDI2, GDPD1, GDPGP1, GEM, GET3, GET4, GGA2,
GGCT, GGN, GGNBP1, GID4, GIGYF2, GIMAP4, GIMAP5, GIMAP7, GIN1, GIPC1, GIT1, GIT2, GJA10, GLA, GLB1, GLMP, GLO1, GLP1R, GLP2R, GLRX2, GLRX5, GLS, GLUD1, GLYR1, GMFB,
GMPPB, GNA13, GNAI2, GNAS-AS1, GNB2, GNB4, GNG3, GNG5, GNGT2, GNL1, GNL3L, GNPAT, GNPDA1, GNPTG, GNS, GOLGA2, GOLGA3, GOLGB1, GON7, GORASP1, GOT1, GOT2, GP1BB, GPAA1, GPALPP1,
GPATCH11, GPATCH3, GPATCH4, GPD1L, GPR137C, GPR155, GPR176, GPR18, GPR34, GPR55, GPS2, GPSM2, GPT, GPX1, GRAMD2B, GRHPR, GRK6, GRM6, GRN, GRXCR1, GSKIP, GSTA4, GSTM1, GSTO1, GSTT2,
GTF2A1, GTF2F1, GTF2H1, GTF2H5, GTF2IRD1, GTF2IRD2, GTF3C5, GTPBP2, GUCY2C, GUCY2GP, GUF1, GUSB, GYG1, GYPC, GZMA, H1-1, H1-2, H1-3, H1-4, H1-5, H2AC11, H2AC12, H2AC13, H2AC15, H2AC20,
H2AC21, H2AC25, H2AC6, H2AC7, H2AC8, H2AJ, H2AX, H2AZ1, H2BC11, H2BC12, H2BC13, H2BC15, H2BC21, H2BC26, H2BC3, H2BC4, H2BC6, H2BC7, H2BC8, H2BC9, H2BP2, H3C1, H3C10, H3C11, H3C2,
H3C3, H3C7, H3C8, H4C1, H4C11, H4C12, H4C13, H4C3, H4C4, H4C9, HAAO, HACD3, HACL2, HAGH, HAPSTR1, HAX1, HBP1, HBQ1, HCFC1R1, HCFC2, HCLS1, HDAC2, HDAC5, HDGF, HDLBP,
HEATR5B, HECTD3, HELLS, HELQ, HELZ2, HERC1, HERC2, HERPUD1, HERPUD2, HES6, HEXA, HEXD, HEXIM1, HIF1A, HIGD1A, HIGD2A, HIVEP1, HJURP, HLA-A, HLA-DMA, HLA-DRA, HLX, HMBS, HMG20A, HMGA1,
HMGB2, HMGCL, HMGN1, HMGN2, HMGN3, HMOX1, HNRNPA1, HNRNPA3, HNRNPD, HNRNPDL, HNRNPH2, HNRNPH3, HNRNPK, HNRNPLL, HNRNPM, HNRNPUL1, HOGA1, HOMER1, HOOK2, HOXA1, HOXB4, HOXC10, HOXC13, HOXC4, HOXC6,
HOXD4, HP1BP3, HPS1, HPS3, HPS5, HPS6, HRH4, HROB, HS1BP3, HS2ST1, HSBP1, HSCB, HSD17B12, HSD17B7, HSD17B8, HSDL1, HSF2, HSF2BP, HSH2D, HSP90AA1, HSPA14, HSPA5, HSPA8, HSPA9, HSPBAP1,
HSPD1, HSPE1, HTATSF1, HTRA2, HYAL1, HYAL2, HYI, ICAM1, ICAM4, ICAM5, ID3, IDH3A, IDUA, IER2, IER3, IER5, IFI16, IFI27L1, IFI30, IFI35, IFNGR2, IFNLR1, IFRD1, IFT140, IFT22,
IFT46, IFT88, IFTAP, IGBP1, IGF2R, IGFALS, IGFBP2, IGFLR1, IGFN1, IKBKB, IL12RB1, IL13, IL15, IL18, IL1R2, IL2RB, IL3RA, IL4I1, ILF3, ILK, ILRUN, IMMT, IMP4, IMPA2, IMPACT,
IMPDH2, INO80C, INPP5D, INPPL1, INSIG1, INTS10, INTS6, INTS6L, INVS, IP6K1, IP6K3, IPO13, IPO4, IPO7, IQGAP2, IRAK1BP1, IRAK2, IRAK3, IRAK4, IRF1, IRF2BP2, IRF4, IRF7, IRF8, IRF9,
IRGC, IRGM, IRS2, ISCU, ISOC2, ITGB2, ITGBL1, ITPA, ITPR3, ITPRID2, ITSN1, JADE2, JAK3, JDP2, JMJD6, JMJD8, JOSD1, JPH1, JPX, JTB, JUNB, KANSL1, KANSL1L, KAT14, KAT2B,
KAT5, KAT6A, KAT7, KBTBD2, KBTBD3, KBTBD7, KBTBD8, KCMF1, KCNH4, KCNN1, KCNQ5, KCTD11, KCTD12, KCTD5, KCTD7, KCTD9, KDM3A, KDM4B, KDM6A, KDM6B, KHDRBS1, KHK, KHSRP, KIAA0513, KIAA0586,
KICS2, KIDINS220, KIF20B, KIF2A, KIF3B, KIF5B, KIF9, KIFC1, KLC2, KLC4, KLF10, KLF11, KLF13, KLF16, KLF6, KLHL18, KLHL24, KLHL27, KLHL28, KLHL6, KMT2B, KMT2E, KPNA4, KPNB1, KRABD3,
KRCC1, KRI1, KRTAP10-7, KRTAP12-2, KRTCAP2, KSR1, KTN1, LACTB2, LAMP1, LAMTOR1, LAMTOR3, LAMTOR4, LAMTOR5, LANCL1, LANCL2, LAP3, LAPTM4A, LAPTM4B, LAT2, LATS2, LBR, LCLAT1, LCMT1, LCMT2, LCORL,
LDAH, LDB1, LDHA, LEMD2, LENG1, LEPROTL1, LETM2, LGALS3BP, LGALS7, LGALS8, LGALS9, LGMN, LGR4, LHFPL7, LIG3, LIN28B, LIN52, LIN54, LIN9, LIPE, LIPG, LIPT2, LITAF, LMBRD1, LMF1,
LMLN, LMNA, LMNB1, LMTK2, LNPEP, LNPK, LOC102288414, LOC646862, LOC730159, LONP1, LONRF1, LOX, LPGAT1, LPIN2, LRATD2, LRCH4, LRIG2, LRMDA, LRP8, LRPPRC, LRRC14B, LRRC17, LRRC24, LRRC39, LRRC40,
LRRC45, LRRC58, LRRC61, LRRC71, LRRC73, LRRC8A, LRRC8D, LRSAM1, LRTOMT, LRWD1, LSM4, LSS, LST1, LTAP1, LTB, LTC4S, LTV1, LUC7L3, LY6D, LY86, LY96, LZTFL1, LZTS2, MACO1, MAEA,
MAFB, MAFF, MAFG, MAFK, MAGT1, MAML3, MAN1A1, MAN1A2, MAN1B1, MAN2A1, MAN2C1, MANBA, MANF, MAP10, MAP1LC3B, MAP2K1, MAP2K2, MAP2K3, MAP3K13, MAP3K5, MAP3K8, MAP3K9, MAP4K1, MAP4K3, MAPDA,
MAPK14, MAPK3, MAPK8, MAPKAPK3, MAPRE1, MAPRE2, MARCHF3, MARCHF8, MARF1, MARS2, MAT2A, MATR3, MAVS, MAX, MAZ, MBD1, MBD2, MBD3, MBD5, MBD6, MBOAT7, MBTD1, MC1R, MCCC1, MCCC2,
MCFD2, MCM2, MCM7, MCM8, MCOLN1, MCOLN3, MCRIP1, MCTS2, MCUR1, MDH1B, ME2, MEAK7, MECP2, MED13, MED13L, MED20, MED21, MED28, MED8, MEF2B, MEMO1, MEPCE, METAP1, METAP1D, METAP2,
METTL1, METTL16, METTL23, METTL26, METTL27, MEX3D, MFAP3L, MFF, MFHAS1, MFSD1, MFSD11, MFSD12, MFSD2A, MGA, MGAT1, MGAT2, MGAT4B, MGAT5, MICOS13, MICU1, MIDN, MIEF2, MIEN1, MIF4GD, MIMS2,
MINAR2, MINDY2, MINK1, MIR10A, MIR142, MIR148A, MIR191, MIR22HG, MIR425, MIR484, MIR499A, MIR5100, MIR762, MIRLET7I, MIS12, MITF, MKNK1, MLH3, MLKL, MLLT1, MLPH, MLST8, MLX, MLXIP, MMAB,
MMD, MMS19, MNS1, MNT, MOB1B, MOBP, MORC2, MORC3, MORF4L1, MORN3, MOSPD1, MOSPD2, MOV10, MPC1, MPEG1, MPND, MPV17, MPV17L2, MPZL1, MPZL2, MRFAP1, MRGPRE, MRM1, MRM2, MRPL1,
MRPL16, MRPL2, MRPL20, MRPL23, MRPL27, MRPL36, MRPL4, MRPL41, MRPL42, MRPL43, MRPL45, MRPL52, MRPL54, MRPL55, MRPS12, MRPS18A, MRPS18B, MRPS18C, MRPS2, MRPS30, MRPS34, MRPS5, MRPS6, MRPS9, MRRF,
MS4A1, MS4A10, MSANTD2, MSH2, MSH4, MSI2, MSL2, MSTO1, MTCH1, MTCH2, MTDH, MTERF3, MTFP1, MTFR1, MTHFD1, MTHFR, MTMR12, MTMR6, MTO1, MTREX, MTRR, MTSS2, MTTP, MTX1, MTX3
